Transcription factor: ZNF626 (zinc finger protein 626)
Species: Homo sapiens
Database: ChEA3 tissue library, cervix
Content: genes co-expressed with the factor in samples of this tissue

Co-expressed genes (300):
TPTE2P2, QTMAN, ZNF708, LILRB5, SNAP23, ZNF385C, NMNAT1, ZNF583, P2RX7, FRRS1L, MAN1C1, DPH3, SP140, SCN7A, RP11-128B16.5, SIGLEC10, LYPLAL1, ZNF701, CTC-539A10.7, GPR65, GVINP1, BAZ2B, HSD17B11, MED4, HTR7P1,
CCDC175, RP11-260N14.1, PIGBOS1, COX16, TSPAN10, FAM74A4, CYP4F8, RP11-209M4.1, ZNF267, SRGN, RPSAP36, LAP3, IRAK3, NSUN3, RP11-208P4.1, APOBEC3G, GCA, APBB1IP, ANKRD62, SLC8A1, ZNF876P, RP11-83A24.1, UBE2B, BIN2, RNF13,
CLEC4A, PID1, CYP17A1, FPR1, ANXA4, EVI2A, MANSC1, VSNL1, TLR2, CASP1, EPHB1, LILRA6, LILRB2, NHSL2, CHN2, CPQ, DDX10P1, PTPRC, OSM, LYL1, KCNJ15, C3AR1, RASGRP3, STK17B, IRAG2,
C7, FPR2, RP11-1348G14.1, LILRA5, ZNF599, MNDA, ATG3, RNASE2, FABP5, JMJD1C, LURAP1, MRPS36P1, LILRB1, ELMO1, KRABD5, RPL21P126, CXCL5, RUBCNL, FDXACB1, TMEM35B, SELL, CD48, Z97634.3, CYTH4, MXD1,
CLVS1, LYPD5, CSF3R, LMNTD1, AP000281.1, EVI2B, UBE2W, TDRD6, HSD17B13, MMP25, ARAP2, STK4, RP11-52B19.10, NMI, RAB8B, LYVE1, TANK, PLEK, RPS18P12, AOC4P, ARHGAP25, ICA1, CATIP, TLR1, HRH2,
ZNF568, FFAR4, RP11-496H15.2, NAMPTP1, TMEM167A, RCBTB2, TRAF3IP3, WBP4, CYLD, NAMPT, KATNBL1, ITGAX, PTPRE, TRPM1, GK, MEFV, LCP1, PPBP, CASS4, MRLN, MPEG1, TMEM191C, S100A12, CATSPERB, G0S2,
LILRA3, SAT1, ZFP3, ZEB2, PLBD1, POU5F1, PIK3AP1, CLEC7A, BCL2L15, TMEM154, TLE4, PECAM1, TREM1, SDCBP, FCER1G, LYZ, RASSF2, SIRPB1, ARHGAP15, FCAR, LRRC77P, ZNF407, NPL, MMP12, LRRC37A7P,
RESF1, DOCK10, SERPINA1, IFNGR1, CXCR2, CYRIA, GMFG, FYB1, ZKSCAN7, RGS2, SMIM26, AC012454.4, HCLS1, AC010980.2, HCK, TNFSF8, LILRA1, CLEC2B, FAM193A, CCDC162P, NCF2, GLIPR2, FGD4, S100A8, CLEC4E,
GNG10, VNN2, TMEM50B, SIRPD, SPINK1, RP11-203F10.6, DHRS9, ENTPD1, CMTM2, PHACTR1, CD53, SCML4, FPR3, AL592183.1, ASAH1, RAMAC, CSTA, SGK3, PTPN22, STAR, ETFBKMT, ZNF69, GPR82, ACSL1, DNAH3,
OSBPL6, LY96, CTC-338M12.13, MED28, CLXN, USP15, SLC25A21, F13A1, ZNF555, FBXL5, APOBEC3D, TATDN3, C2orf80, GZF1, RP11-331G2.6, CDC26, ZNF585A, FBXO6, CPPED1, AC017079.4, CIRSR, DUSP19, CAPN5, FCGRT, ITSN2,
ST8SIA4, NFKBID, CLEC4D, CFAP92, HPSE, MORC3, MINAR2, COXFA4L3, RP11-612J15.3, HOATZ, ARHGDIB, CYTIP, IGSF6, STX7, LYN, FGR, PLEKHO1, C3orf86P, LILRA2, C9orf72, PPIL4, ZNF665, DNAJB14, GBP2, PKD2L2,
HAVCR2, RPL6P8, ZNF536, RP11-730A19.5, NCKAP1L, RPL6P2, NRBF2, LRRC37A9P, PDLIM1P4, CCR1, MRPL33, ZNF91, DISP2, CD14, ARG1, MRPS18C, CCNH, LIN7A, GNG2, BTBD19, P2RY13, TCN2, HACD4, THEMIS2, LGALS17A
